Organism: Homo sapiens
Source: Probes & Drugs

Targets (6):
- CA1 (carbonic anhydrase 1): biochemical pActivity 6.06
- CA12 (carbonic anhydrase 12): biochemical pActivity 8.55
- CA14 (carbonic anhydrase 14): biochemical pActivity 6.47
- CA2 (carbonic anhydrase 2): biochemical pActivity 7.5
- CA7 (carbonic anhydrase 7): biochemical pActivity 8.09
- CA9 (carbonic anhydrase 9): biochemical pActivity 6.97

Compound: PD179556
